Transcription factor: ZNF382 (zinc finger protein 382)
Species: Homo sapiens
Database: ChEA3 tissue library, endocrine glands
Content: genes co-expressed with the factor in samples of this tissue

Co-expressed genes (300):
RP5-1000K24.2, ZNF850, CDHR4, ZNF556, CNR2, TCF23, ZNF568, AL354828.2, RP11-515E23.1, FAM227A, ZNF419, RP11-339B9.1, TMEM130, ZNF793, MIR9-1HG, THOC5, OLA1P3, POU2AF1, PEAK3, RP11-229P13.2, ITK, HNRNPA1P54, IGHVII-30-43, ZBTB8B, MPP4,
C5orf63, SPN, GNRHR2, DNAJC18, ZNF554, CHST12, CA6, KCNB1, MMACHC, RPGRIP1L, ZNF527, PEX26, RP11-777J24.1, RP11-544A12.5, FBXO48, HERC2P8, ZNF3, C5AR2, HERC2P5, MRPS17P1, PGBD4, ERCC4, RSKR, KRT42P, PRND,
SLC11A1, NPM1P18, NPM1P34, MPLKIP, TSPAN10, GABPB2, AUNIP, ZNF19, RHBG, SERPINA10, ABHD1, LHFPL5, MTCO1P2, SLC35E3, GTF2IRD2, ZNF506, CHST9, C16orf54, RGMA, NANOG, RCSD1, PPIL6, BUB3, SCLY, CCL16,
KCNK6, KLHL33, TBX4, XKR4, PLEKHH2, GPR157, SLC25A16, FOXI3, CYP2C58P, LANCL3, AP003068.18, FMO11P, AC005178.1, ZFR2, OR52E3P, RP11-618I10.2, OR4Q2, RNASEK-C17orf49, GEMIN2, RPL7AP61, SSU72L3, NANOGP3, RP11-500M10.1, AGGF1P9, PAICSP7,
BECN2, RP11-1217F2.18, CH507-254M2.5, AGGF1P7, KRTAP15-1, RP11-754I20.1, FAM90A6P, KRTAP9-8, MED28P5, MED6P1, OR8H1, RP11-291O7.1, SOCS2P1, MTATP6P7, LLPHP1, OR7G2, RP11-421N10.1, OR4K16P, CYCTP, RP11-388E23.4, CTD-2197M16.1, OR51D1, OR4A11P, FKBP4P7, BECN1P2,
OR1E3, RP11-118H4.3, MPV17L, MSRB1P1, PRR20A, PRR20B, PRR20D, PRR20E, SNRPGP11, OR4C48P, RP5-1046G13.2, MARK2P10, RP1-107N3.2, RP5-1024G6.9, OR4P4, MTND1P24, RP4-569D19.5, SLC20A1P3, MTND6P17, MTATP6P31, SLC24A2, MTND3P17, RBM22P12, SLC20A1P2, AC062022.1,
AC004987.10, CIR1P3, RP11-496B10.1, OR4C13, BSND, OR2AS2P, OR9P1P, MTND6P16, OR4T1P, OR2T12, H4C7, MTND1P33, PRSS58, SLC66A2P1, CLUHP11, AC104843.4, PDE6A, DEFB107B, MTCYBP31, RP11-24P24.1, OR5B15P, OR4A18P, HUNK, KRT43P, CTD-2151A2.2,
RP11-286H14.2, MTND6P11, AC083939.1, IGKV3-31, MTND6P14, RP1-281E18.1, RP1-91N13.1, RP11-932O9.3, RP11-443B9.1, CTC-788C1.2, CYP46A4P, BTBD7P2, RP11-1081K18.1, TAAR5, RP11-738O11.9, RP11-280K24.6, MRPS21P7, KRTAP19-4, OR4C50P, TAAR3P, RP11-12P19.2, KRT128P, OR2T35, MLKL, RP11-335L23.2,
RP3-437C15.2, RP11-65E10.1, OR7E97P, RP11-344N17.9, RP11-149P14.1, AC010967.1, MTND1P26, RP11-626I20.2, RP11-627K11.5, DRAXINP1, RP11-346K17.3, COX6B1P7, HNRNPDLP3, AC009500.2, RP4-775D17.1, RP11-814M22.2, RP11-138C24.2, RP4-666O22.3, FTHL17, RP11-101E19.7, OR51P1P, GU182343.1, RP11-303G3.10, OR2T3, DUXAP6,
RP11-325M4.2, AC073465.2, OR5BE1P, RP11-25P11.2, OR10AG1, RP11-56P9.8, RP11-360K13.2, FBP2P1, AC098817.5, RP11-598F17.2, UBE2V1P4, OR4S1, RP11-1037D22.1, CTD-2011G17.1, ELK1P1, RP11-1277H1.3, RP1-203C2.2, OR4X1, NR1H5P, RARRES2P6, RP11-228O6.2, FTLP18, RPS26P5, AC005609.2, DEFB108D,
OR5AC2, PAXBP1P1, PGAM1P13, RCC2P2, RP1-300I2.3, RP11-167H9.1, RP11-350G8.4, RP11-402G3.6, RP11-402P6.6, RP11-432M8.14, RP13-34L8.7, RP13-359K18.1, SLC2A13P1, HNRNPH3P1, VN1R4, RP11-441A11.1, BRWD1P1, HMGN1P34, RP11-693N9.1, IGLVIV-66-1, AC092578.1, AZU1P1, OR10C1, PRAMEF32P, SPINT5P,
CTD-2542C24.9, UBE2V1P7, AC010468.3, OR1A1, RP11-756D7.1, OR51H2P, CARS1P2, RP11-1137G4.5, RP11-33E15.1, AC009965.1, AC236040.1, OR5AS1, PCNPP2, RP5-859I17.2, OR4A42P, OR51V1, RP11-505K1.1, RP5-998N21.3, RP11-810F22.1, RP11-179H18.8, RP11-134N8.2, RP13-213K19.1, POM121L13P, TUBB3P2, RP11-108M12.2
